Organism: Danio rerio
Source: Gene Ontology annotations
Aspect: biological process
Evidence codes: IBA biological aspect of ancestor; IDA direct assay; IEA electronic annotation; IGI genetic interaction; IMP mutant phenotype; ISS sequence or structural similarity

Genes annotated directly (22):
- casp9 (caspase 9, apoptosis-related cysteine peptidase): acts upstream of or within, IMP PMID:22479191
- cenpf (centromere protein F): involved in, IMP PMID:25564561
- cxadr (CXADR cell adhesion molecule): acts upstream of or within, IMP PMID:18062954
- dnmbp (dynamin binding protein): acts upstream of or within, IMP PMID:26895965
- elovl1b (ELOVL fatty acid elongase 1b): acts upstream of or within, IMP PMID:27078170
- greb1l (GREB1 like retinoic acid receptor coactivator): involved in, IMP PMID:29100090; IBA
- ift38 (intraflagellar transport 38): acts upstream of or within, IGI with ZFIN:ZDB-MRPHLNO-111219-1, ZFIN:ZDB-MRPHLNO-111219-2 PMID:22102889; IMP PMID:22102889
- invs (inversin): acts upstream of or within, IMP PMID:15852005 | involved in, IBA
- kcnj10a (potassium inwardly rectifying channel subfamily J member 10a): acts upstream of or within, IMP PMID:23471908
- kcnq1.1 (potassium voltage-gated channel subfamily Q member 1, tandem duplicate 1): acts upstream of or within, IMP PMID:21931561
- kif14 (kinesin family member 14): acts upstream of or within, IMP PMID:30388224
- med12 (mediator complex subunit 12): acts upstream of or within, IMP PMID:16344459
- nme3 (NME/NM23 nucleoside diphosphate kinase 3): involved in, IMP PMID:30111592
- nphp3 (nephronophthisis 3): involved in, IBA
- nphs1 (NPHS1 adhesion molecule, nephrin): acts upstream of or within, IMP PMID:16102746
- osr1 (odd-skipped related transcription factor 1): acts upstream of or within, IDA PMID:17011543; IMP PMID:17011543
- osr2 (odd-skipped related transciption factor 2): acts upstream of or within, IDA PMID:17011543; IMP PMID:17011543
- pkd2: acts upstream of or within, IMP PMID:24235270; IMP PMID:30582331
- ptgs1 (prostaglandin-endoperoxide synthase 1): acts upstream of or within, IMP PMID:15936346
- sulf2a (sulfatase 2a): involved in, IEA
- sulf2b (sulfatase 2b): involved in, IEA
- tfap2a (transcription factor AP-2 alpha): involved in, IBA

Genes annotated directly: involved in, ISS (5):
- tcf21 (transcription factor 21)
- bag6l (BCL2 associated athanogene 6, like)
- lhx1a (LIM homeobox 1a)
- c1galt1la (core 1 synthase, glycoprotein-N-acetylgalactosamine 3-beta-galactosyltransferase 1, like a)
- c1galt1lb (core 1 synthase, glycoprotein-N-acetylgalactosamine 3-beta-galactosyltransferase 1, like b)

Further genes annotated to more specific terms (142):
acp1 aifm3 anks6 anln apol1 atp6v0d1 bbs5 bbs9 bmp7b bnc2 brca2 camk2g1 ccdc40 cd2ap cdx4 celsr3 cep290 cfap298 cldn7b clvs2 col17a1a col18a1a col4a3 col4a4 coq8b
cxxc5a cyp26a1 daam1a dcdc2b dis3l2 dnaaf1 dnaaf11 efhc2 elmo1 elmo2 elmo3 emx1 epoa etv4 etv5a etv5b ezh2 ezrb fat1a fgf1a fn1a foxc1a fxn gdnfa gla
glcci1b gldc grk4 hand2 hdac4 hdac5 hnf1ba hnf1bb ift122 ift172 ift46 ift54 ift56 ift74 ift88 inf2 inpp5b inpp5e iqgap2 irx3b kank2 kif26ba kif3b kirrel2 klhl3
kmo lmx1bb mafba magi2a mdm2 mib1 mpped2 myh9a myo1ca myo1cb myo1ea nek8 nog3 nphp4 npnta nr6a1a nr6a1b nup85 ocrl p4htmb pax8 pde1a pdgfrb pi4kb pkd1a
pls3 ponzr1 prkceb prkci prkcsh ptger4a rp2 sall1a sall1b sall3a sall3b sec61a1b septin15 shha shroom3 sim1a slc12a3 slc41a1 slc43a1a slc7a9 snap29 sos2 srgap2 stx16 tbx2a
tbx2b tbxta tdgf1 thsd7aa tmem218 tmem234 tmem63c tsc1a tyro3 upk3b usp40 vcana vegfaa wnt5a wnt8a wt1b yap1

GO term: kidney development
The process whose specific outcome is the progression of the kidney over time, from its formation to the mature structure. The kidney is an organ that filters the blood and/or excretes the end products of body metabolism in the form of urine.
Identifier: GO:0001822
Parent terms: is a animal organ development; part of renal system development
Child terms with annotated genes: metanephros development (8); mesonephros development (7); pronephros development (106); kidney morphogenesis (39); cell differentiation involved in kidney development (36); kidney vasculature development (3); nephron development (85); kidney epithelium development (61); kidney mesenchyme development (1); cell proliferation involved in kidney development (1)
